PMC5062467-ncomms13041-s10.xlsx-OXPHOS Genes down-Gene Name
Homo sapiens, Enrichr library Rummagene signatures

Study: PMC5062467
Set type: gene sets mined from supplementary tables of open-access papers
Resource: https://rummagene.com/

Labelled down (74):
NDUFS2 NDUFB10 NDUFV2 NDUFA6 ATP5ME UQCRFS1P1 ATP5MF COX8C COX7C UQCRB ATP5F1E NDUFAB1 COX7A1 COX5A ATP5MC2 UQCRC2 COX6B2 NDUFC2 COX6A2 COX7B SLC25A4 ATP5F1D NDUFB3 COX7A2P2 COX5B
NDUFB9 NDUFB4 CYC1 NDUFS5 NDUFS6 NDUFA12 NDUFS8 NDUFV1 ATP5F1B NDUFV3 NDUFA11 SLC25A5 ATP5F1A COXFA4 NDUFC2-KCTD14 UCP1 UCP3 NDUFS1 COX7B2 COX7A2L ATP5MG NDUFA5 NDUFB6 COX6A1 COX7A2
COX6C ATP5MC3 ATP5F1EP2 ATP5PD NDUFB5 NDUFS4 UQCRC1 ATP5PF COX4I2 UQCRHL COX6B1 ATP5F1C UQCRH NDUFA8 ATP5MGL UCP2 NDUFA3 ATP5MC1 UQCRQ NDUFA9 NDUFB8 NDUFB2 UQCRFS1 ATP5PB
